GO term: positive regulation of maintenance of meiotic sister chromatid cohesion, centromeric
Species: Saccharomyces cerevisiae S288C
Database: Gene Ontology annotations
Description: Any process that activates or increases the frequency, rate or extent of maintenance of meiotic sister chromatid cohesion in the centromeric region.
Identifier: GO:2000711
Synonyms: positive regulation of maintenance of centromeric meiotic sister chromatin cohesion; positive regulation of maintenance of meiotic sister chromatin cohesion at centromere; positive regulation of maintenance of sister chromatin cohesion at centromere at meiosis I
Parent terms: is a positive regulation of maintenance of meiotic sister chromatid cohesion; is a regulation of maintenance of meiotic sister chromatid cohesion, centromeric
Regulates: positively regulates maintenance of meiotic sister chromatid cohesion, centromeric
Aspect: biological process
Evidence codes: IMP mutant phenotype

Genes annotated directly (1):
- NDJ1 (Ndj1p): involved in, IMP PMID:25897084
